Organism: Homo sapiens
Source: Harmonizome dataset WikiPathways Pathways 2014
Set type: pathway

Genes (41):
- ATF2 (activating transcription factor 2)
- CHUK (component of inhibitor of nuclear factor kappa B kinase complex)
- EIF4E (eukaryotic translation initiation factor 4E)
- ELK1 (ETS transcription factor ELK1)
- FOS (Fos proto-oncogene, AP-1 transcription factor subunit)
- IKBKB (inhibitor of nuclear factor kappa B kinase subunit beta)
- IL1A (interleukin 1 alpha)
- IL1R1 (interleukin 1 receptor type 1)
- IL1RAP (interleukin 1 receptor accessory protein)
- IRAK1 (interleukin 1 receptor associated kinase 1)
- IRAK2 (interleukin 1 receptor associated kinase 2)
- IRAK4 (interleukin 1 receptor associated kinase 4)
- IRF7 (interferon regulatory factor 7)
- MAP2K1 (mitogen-activated protein kinase kinase 1)
- MAP2K2 (mitogen-activated protein kinase kinase 2)
- MAP2K4 (mitogen-activated protein kinase kinase 4)
- MAP2K6 (mitogen-activated protein kinase kinase 6)
- MAP2K7 (mitogen-activated protein kinase kinase 7)
- MAP3K1 (mitogen-activated protein kinase kinase kinase 1)
- MAPK1 (mitogen-activated protein kinase 1)
- MAPK10 (mitogen-activated protein kinase 10)
- MAPK11 (mitogen-activated protein kinase 11)
- MAPK14 (mitogen-activated protein kinase 14)
- MAPK3 (mitogen-activated protein kinase 3)
- MAPK8 (mitogen-activated protein kinase 8)
- MAPK9 (mitogen-activated protein kinase 9)
- MAPKAPK2 (MAPK activated protein kinase 2)
- MBP (myelin basic protein)
- MKNK1 (MAPK interacting serine/threonine kinase 1)
- MKNK2 (MAPK interacting serine/threonine kinase 2)
- MYD88 (MYD88 innate immune signal transduction adaptor)
- NFKB1 (nuclear factor kappa B subunit 1)
- NFKBIA (NFKB inhibitor alpha)
- NFKBIB (NFKB inhibitor beta)
- RPS6KA5 (ribosomal protein S6 kinase A5)
- SAFB (scaffold attachment factor B)
- TAB1 (TGF-beta activated kinase 1 (MAP3K7) binding protein 1)
- TAB3 (TGF-beta activated kinase 1 (MAP3K7) binding protein 3)
- TANK (TRAF family member associated NFKB activator)
- TOLLIP (toll interacting protein)
- TRAF6 (TNF receptor associated factor 6)

Gene set: Structural Pathway of Interleukin 1 (IL-1)(Homo sapiens)
Link: http://www.wikipathways.org/instance/WP2637_r80029
